Tirap
Mus musculus, miEAA, miRTarBase mature

microRNAs (12):
mmu-miR-129-2-3p, mmu-miR-129-5p, mmu-miR-3064-5p, mmu-miR-129-1-3p, mmu-miR-433-3p, mmu-miR-342-3p, mmu-miR-465b-5p, mmu-miR-1896, mmu-miR-877-5p, mmu-miR-465c-5p, mmu-miR-3085-3p, mmu-miR-465a-5p
